homoaconitate hydratase activity
Nakaseomyces glabratus CBS 138, Gene Ontology annotations

Catalysis of the reaction: (-)-homoisocitrate = cis-homoaconitate + H2O.

Identifier: GO:0004409
Parent terms: is a hydro-lyase activity
Aspect: molecular function
Evidence codes: IEA electronic annotation

Genes annotated directly (1):
- CAGL0K10978g: enables, IEA
